squalene synthase [NAD(P)H] activity
Saccharomyces cerevisiae S288C, Gene Ontology annotations

Catalysis of the reaction: 2 (2E,6E)-farnesyl diphosphate + H+ + NAD(P)H = 2 diphosphate + NAD(P)+ + squalene.

Identifier: GO:0051996
Synonyms: presqualene synthase activity; presqualene-diphosphate synthase activity; squalene synthase activity
Parent terms: is a prenyltransferase activity
Aspect: molecular function
Evidence codes: EXP inferred from experiment; IBA biological aspect of ancestor; IDA direct assay; IEA electronic annotation; RCA reviewed computational analysis

Genes annotated directly (1):
- ERG9 (bifunctional farnesyl-diphosphate farnesyltransferase/squalene synthase): enables, EXP PMID:1807826; IDA PMID:8157649; IDA PMID:8323279; IEA; 5 more
